# lymphoproliferative syndrome

Organism: Drosophila melanogaster
Source: Alliance of Genome Resources disease annotations
Evidence codes: IEA electronic annotation

A primary immunodeficiency disease characterized by immune dysregulation typically after viral infection, usually associated with Epstein-Barr viral infection.

Associated genes (3):
- CG18420 (uncharacterized protein): marker via orthology, IEA based on Cma1 (Rno)
- CG33458 (uncharacterized protein): marker via orthology, IEA based on Cma1 (Rno)
- Mvl (Malvolio): implicated via orthology, IEA based on SLC11A1 (Hsa)

Further genes annotated to more specific terms (264):
Abl, AcCoAS, Acer, achi, Ak3, Ance, Ance-2, Ance-3, Ance-4, Ance-5, AnxB11, aop, ARY, Bhmt, Blimp-1, bs, Btk, btl, C15, cact, Calr, Catsup, Cbl, Ccn, CG10226,
CG10283, CG10621, CG10863, CG13907, CG13950, CG14882, CG15529, CG31294, CG34274, CG34297, CG34355, CG3556, CG5969, CG6788, CG6980, CG7560, CG7786, CG8468, CG8891, CG9010, CG9095, CG9436, Cht10, Cht11, Cht7,
Cht8, Cht9, cindr, Clamp, Cont, Cph, CTCF, CtsL2, CtsL3, CycD, Cyp18a1, Cyp303a1, Cyp304a1, Cyp305a1, Cyp6a13, Cyp6a14, Cyp6a16, Cyp6a17, Cyp6a18, Cyp6a19, Cyp6a20, Cyp6a23, Cyp6a8, Cyp6a9, Cyp6d2,
Cyp6d4, Cyp6g1, Cyp6g2, Cyp6v1, Cyp6w1, Cyp9b1, Cyp9b2, Cyp9c1, Cyp9f2, Cyp9f3, Cyp9h1, da, Dcr-1, Dhfr, Diap1, Diap2, Dif, Dis3, dl, DNAlig4, Dredd, E(z), eg, Ercc1, flw,
FoxP, fs(1)h, Galphas, Gapdh1, Gapdh2, Gbeta13F, gig, GLS, gpp, Gpxl, Grp170, GstT1, GstT2, GstT3, GstT4, Hasp, HDAC1, HDAC4, heix, Hex-A, Hex-C, Hex-t2, His1:CG31617, His1:CG33801, His1:CG33804,
His1:CG33807, His1:CG33810, His1:CG33813, His1:CG33816, His1:CG33819, His1:CG33822, His1:CG33825, His1:CG33828, His1:CG33831, His1:CG33834, His1:CG33837, His1:CG33840, His1:CG33843, His1:CG33846, His1:CG33849, His1:CG33852, His1:CG33855, His1:CG33858, His1:CG33861, His1:CG33864, HLH3B, Ho, hop, Hrd3, Hsc70-1,
Hsc70-4, hth, htl, Idgf1, Idgf2, Idgf3, Idgf4, Idgf5, Idgf6, Jheh1, Jheh2, Jheh3, Jra, Kdm2, Kdm3, Kdsr, knk, kon, Ku80, lectin-24A, Lerp, Mad1, Mdr49, Mdr50, Mdr65,
mei-41, mei-P26, Mi-2, mim, MRP, Muc11A, Muc12Ea, Myb, Myc, Myd88, N, nbs, nej, nonA, nonA-l, Nop60B, Nos, Nup214, Nup358, Nup98-96, okr, Ostgamma, p53, Paf-AHalpha, Pc,
Pgi, phtm, Pi3K21B, Pits, Pkcdelta, Prosbeta1, Pten, Pvr, RagC-D, Ranbp21, Ras85D, Rel, rg, RhoGAP1A, rictor, robo1, robo2, robo3, roq, Ror, RpL10, RpL11, RpL5, RpS15, Rrp4,
ry, Sdc, Sec61alpha, sens-2, Set2, sima, SmE, Smurf, Sod2, SPARC, spn-B, spo, spok, sr, Stat92E, su(r), Sur-8, sv, tbrd-1, tefu, Tehao, Tes, Tg, tj, Tl,
TM9SF2, Toll-9, trr, trx, Ts, Tsp96F, Tsr1, Utx, Vha55, vis, whd, Xpd, XRCC1, zfh1

Identifier: DOID:0060704
Synonyms: combined immunodeficiency due to ITK deficiency; Duncan's syndrome; Duncan disease; EBVS; Epstein Barr Virus Induced Lymphoproliferative Disease In Males; Epstein Barr Virus Infection, Familial Fatal
Parent terms: is a primary immunodeficiency disease; is a lymphatic system disease; is a Immunoproliferative Disorders
Child terms with annotated genes: lymphoma (223); X-linked lymphoproliferative syndrome 2 (2); lymphoproliferative syndrome 1 (1); lymphoplasmacytic lymphoma (2); X-linked immunodeficiency with magnesium defect, Epstein-Barr virus infection, and neoplasia (1); sarcoidosis (29); agammaglobulinemia (15); plasmacytoma (3); autoimmune lymphoproliferative syndrome (3); infectious mononucleosis (6); Granuloma (2); Lymphangiomyoma (13); multiple myeloma (68)
